Compound: PD228001
Species: Homo sapiens
Database: Probes & Drugs

Targets (5):
- CYP2C9 (cytochrome P450 family 2 subfamily C member 9): biochemical pActivity 5.35
- KDM4E (lysine demethylase 4E): biochemical pActivity 4.4
- AMPC: biochemical pActivity 4.55
- CYP2C19 (cytochrome P450 family 2 subfamily C member 19): biochemical pActivity 5.4
- CYP1A2 (cytochrome P450 family 1 subfamily A member 2): biochemical pActivity 5.45
